Relations of Homo sapiens PTCD3 in MSigDB transcription factor motif sets, through Pathway Commons

PTCD3 has its expression controlled by GATA4; MYB.